Gene list: Fatty Acid Beta Oxidation(Mus musculus)
Species: Mus musculus (genes given as human orthologs)
Database: Harmonizome dataset WikiPathways Pathways 2014
Link: http://www.wikipathways.org/instance/WP1269_r72137
Set type: pathway

Genes (33):
CPT2 PNPLA2 CPT1B ECHS1 TPI1 CPT1A HADHB GCDH GK2 ACADS ACADL GPD2 ACADVL ACSL5 ACSL1 DLD CHKB ACADM HADH ACAT1 HADHA CRAT ECI1 ACSL6 DECR1
SLC25A20 LIPC ACSL3 LIPF LIPE ACSS2 LPL ACSL4
